Gene set: Interventricular_septum
Species: Homo sapiens
Database: Enrichr library Jensen TISSUES
Set type: genes or proteins expressed in a tissue or cell type
Resource: http://tissues.jensenlab.org/

Genes (9):
CITED2, NACC2, MT-TR, SMAD1-AS1, TNNI3, TLL1, INIP, STEEP1, COMTD1
